ZCCHC6
Homo sapiens, Enrichr library Enrichr Submissions TF-Gene Coocurrence

Set type: genes that most often occur with a transcription factor in gene lists submitted by users
Resource: http://amp.pharm.mssm.edu/Enrichr

Genes (299):
GRN, SMCHD1, EEA1, HOOK2, TNRC6B, SAT1, ANXA1, SETX, PIK3R1, HIVEP2, EIF4G3, NR3C1, KMT2C, DENND4A, CHD2, STK17B, ZFP36L1, DUSP6, ZFP36L2, CEMIP2, CLIP1, ALCAM, HOOK1, HERC1, ITPRID2,
FAM120A, LYST, POLR1G, ABCA1, CD44, SDCBP, NFIL3, SLK, OSBPL8, PLEC, IRS2, IGF2R, MED13, PITRM1, ITGB1, TRIB1, ATF7IP, ATP11B, SLC25A37, RB1CC1, PXDN, GOLGA4, DDX21, SOD2, ZNF292,
FOXP1, ZBTB20, PNISR, RBMS1, DST, ZMIZ1, SPAG9, TGFBR2, SF3B1, DAAM1, ATRX, VPS13C, BBX, BAZ2B, LRRFIP1, PDLIM5, ABHD2, ANKRD11, TXNIP, HSPA8, MED13L, PSAP, ATP2B1, ZMYND8, NFAT5,
B2M, MTSS1, SVIL, TRIO, PTBP3, FNDC3A, ASCC3, HNRNPU, SCAF11, ATXN1, AKAP13, WDFY3, MYH9, PTEN, MBNL1, TRAF3, NEDD4L, TRIP12, NFKBIZ, ZNF638, CBLB, ITM2C, TJP1, HIPK3, CPEB4,
USP34, MAP3K1, SRCAP, EDEM3, DDR2, TAOK1, HBP1, RBM39, JUNB, BAZ1A, WSB1, ARID5B, LCOR, HIPK2, DNPEP, CDKN1A, TNS3, DUSP1, NDRG1, AFF1, ANKRD17, BPTF, FOXO3, ERBIN, CTSB,
PKN2, FEM1C, HHAT, NFKBIA, CTDSP2, MAP4K4, CHD9, PICALM, STAT3, CITED2, RNF213, TACC1, BCL6, JARID2, PHLDA1, NCOA3, SETD2, NCOR1, RBM5, MACF1, TET2, MEF2A, BHLHE40, CELSR1, BIRC6,
ROCK2, THBS1, KDM7A, ROCK1, IQGAP2, RGS2, MYCBP2, USP25, YWHAZ, SMARCA2, RAB8B, VIM, ELL2, IQGAP1, IVNS1ABP, MAN2A1, EGR1, ITPR2, DICER1, SYNE2, DPYSL2, PHIP, CHD1, MXD1, CELF2,
CHD7, IL6ST, NLRP6, SERPINB8, BTG1, LRIG1, TCF4, WDR26, HECTD1, AKAP9, ADD3, RANBP2, GBP2, JAK2, TNFAIP3, ERRFI1, KLF9, AFF4, UTRN, KLF3, EFNA2, PKN1, COLEC11, SAMHD1, PELI1,
MYOF, CSNK1A1, RERE, KLF4, DDX3X, KIF1B, FOS, PDPK1, NAMPT, ANXA2, MBNL2, FNDC3B, SPEN, ASPH, PHF3, LPP, TFRC, HECA, LNPEP, FRYL, STAT1, BACH1, FKBP5, ZEB2, MARCKS,
AGO2, IFNGR1, ZC3HAV1, SLC4A7, NABP1, WNK1, SLC38A2, DYNC1H1, KMT2E, CREBBP, ZFP36, RAPGEF2, HIF1A, PRNP, KLF6, SQSTM1, EPRS1, ARRDC3, PABPC1, TIPARP, UBR5, RASA1, PCMTD1, XRN1, FLNB,
PRKCSH, BCLAF1, HOOK3, ACSL1, SMG1, PRRC2C, CD47, JUN, CLTC, SGK1, CD2AP, NRIP1, RICTOR, CFLAR, FCHO2, ZFHX3, TSC22D1, CEP350, NIPBL, ANKRD12, DUSP5, USP9X, RREB1, ASAP1, KIF5B,
NEDD9, KLHL24, LAMP2, BRWD1, ARID4B, PPP1R12A, PTPN12, ZEB1, ETS2, CCNL1, BIRC3, MORC3, DDIT4, JMJD1C, AHNAK, TOP1, NCOA2, AURKB, MCL1, CHD6, GOLGB1, NRP1, SKAP2, TLE4
